celiac disease
Homo sapiens, Harmonizome dataset DISEASES Experimental Gene-Disease Association Evidence Scores

A food allergy that is caused by a reaction located_in small intestine to gliadin, a prolamin (gluten protein) found in wheat, and similar proteins found in the crops of the tribe Triticeae. The disease is associated with HLA-DQ gene. It has_symptom abdominal pain, has_symptom constipation, has_symptom diarrhea, has_symptom nausea and vomiting, and has_symptom loss of appetite.. A malabsorption syndrome that is precipitated by the ingestion of GLUTEN-containing foods, such as wheat, rye, and barley. It is characterized by INFLAMMATION of the SMALL INTESTINE, loss of MICROVILLI structure, failed INTESTINAL ABSORPTION, and MALNUTRITION.|A food hypersensitivity that is caused by a reaction located_in small intestine to gliadin, a prolamin (gluten protein) found in wheat, and similar proteins found in the crops of the tribe Triticeae. The disease is associated with HLA-DQ gene. It has_symptom abdominal pain, has_symptom constipation, has_symptom diarrhea, has_symptom nausea and vomiting, and has_symptom loss of appetite.|A malabsorption syndrome that is precipitated by the ingestion of foods containing GLUTEN, such as wheat, rye, and barley. It is characterized by INFLAMMATION of the SMALL INTESTINE, loss of MICROVILLI structure, failed INTESTINAL ABSORPTION, and MALNUTRITION. (Experimental Factor Ontology, EFO_0001060)

Set type: disease
Association: gene-disease associations by integrating evidence from experimental studies
Measurement: genetic association by data aggregation from genome-wide association and other genetic association studies

Genes (87):
HLA-DQA1 LPP ATXN2 OLIG3 RGS1 CCR3 ETS1 IL18RAP TAGAP IL21 PTPRK SH2B3 IL18R1 PUS10 BLTP1 SLC9A4 UBE2E3 RUNX3 ADAD1 PTPN2 BACH2 ZMIZ1 IL12A ICOSLG MMEL1
CCR4 INAVA ICOS PLEK ARHGAP31 RMI2 XCR1 LRRC2 TMSB4X PARK7 PTPN11 REL NFIA LTF IL2 CD247 YDJC ELMO1 FRMD4B CCR2 BRAP MYNN HECA HECTD4 SLC9A2
DLEU1 UBE2L3 KCNMB3 LRRIQ4 SOX6 PLXNA4 ZNF639 FYCO1 CTLA4 XPO1 WNT3 TTC34 NAA25 SCHIP1 DCC TNFSF18 USP34 AJAP1 SLC24A3 TG CUX2 LINC02901 PFKFB3 ALPK2 ZFP36L1
PRMT2IP NCALD IL33R AMY1A IRF4 CRH CD274 CD80 SPANXN3 TIMMDC1 PPRC1 HERC1
